Organism: Homo sapiens
Source: GTRD 20.06
Method: at least one ChIP-seq meta-cluster of the factor in the promoter, -1000 to +100 bp from the transcription start site

Bound genes (1164):
AAAS, ABCA2, ABCB10, ABCF3, ABCG4, ABT1, ABTB1, AC003102.1, AC004233.2, AC004803.1, AC005920.1, AC006058.3, AC007686.3, AC009118.2, AC009961.1, AC010205.1, AC010336.1, AC011445.2, AC011450.1, AC015813.4, AC021016.3, AC022098.2, AC022113.1, AC022784.3, AC023794.6,
AC024267.6, AC084018.1, AC084018.2, AC087239.1, AC090115.1, AC092807.3, AC104123.1, AC142472.1, AC243547.2, ACAA2, ACAP3, ACBD5, ACIN1, ACTB, ACTG1P25, ACTN1, ACVR1B, ADAMTS1, ADCK2, ADCY3, ADD3, ADD3-AS1, ADGRE5, ADORA2B, ADRB1,
ADSL, AGAP3, AIDA, AJ003147.2, AKAP10, AL049597.2, AL157813.1, AL158211.3, AL162311.3, AL355803.1, AL358115.1, AL359182.1, AL359764.1, AL360181.4, AL449423.1, AL691403.2, AL928654.2, ALDH3A2, ALDH5A1, ALG1L9P, AMDHD1, AMPD3, ANK1, ANKRD18B, ANKRD36,
ANKRD36C, ANP32A, ANTXR2, ANXA11, AP001107.3, AP001412.1, AP003174.1, AP3S1, AP3S2, APBB2, APC, APC2, APP, APP-DT, AQP6, ARHGAP10, ARHGEF12, ARHGEF17, ARHGEF6, ARHGEF7, ARID1B, ARL4A, ASAP2, ASB1, ATAD1,
ATAD3A, ATF3, ATF7, ATF7-NPFF, ATG12, ATOSA, ATP1A1, ATP1A1-AS1, ATP23, ATP5MFP1, ATP6V0E2, ATP6V0E2-AS1, ATXN1, ATXN1L, AVPI1, B4GALT3, B9D1, BAG6, BARX2, BATF3, BBS2, BBS4, BCL7B, BDKRB2, BHLHE40,
BLMH, BLOC1S1, BLTP1, BMF, BMP7, BMPER, BORA, BRD2, BRF1, BROX, BRWD1, BTG2-DT, C15orf62, C1QTNF1, C21orf58, CA12, CABLES2, CACNA2D4, CACTIN-AS1, CADM4, CAGE1, CALCOCO2, CAMSAP1, CAPN1, CAPN1-AS1,
CASC9, CASP6, CASP7, CASP8, CASTOR3P, CAV1, CBX2, CBX3, CBX4, CBX8, CC2D2B, CCDC110, CCDC12, CCDC169, CCDC169-SOHLH2, CCDC33, CCDC38, CCDC74B, CCDC88B, CCNE2, CCNI2, CCNL1, CCNQ, CCT6A, CCT6B,
CCZ1, CCZ1P1, CD24, CD37, CD55, CD99, CDC20B, CDC25B, CDC37, CDC42EP3, CDC42EP4, CDC73, CDCA2, CDK18, CDK2AP2, CDK4, CDK8, CDKN2A, CDKN2B-AS1, CEBPA, CEP104, CEP170, CFAP206, CFAP43, CFAP52,
CFAP74, CFL1P1, CHCT1, CHD3, CHD4, CHLSN, CHPT1, CHST3, CIP2A, CKB, CLIC4, CMTM8, CNOT2, CNOT7, CNP, CNR1, CNTNAP2, COL13A1, COL24A1, COL25A1, COL25A1-DT, COPB2-DT, COQ10A, COXFA4, CPE,
CREB3, CRIPT, CROCC, CRTAP, CRTC3, CRY1, CS, CSAD, CSGALNACT1, CTDSP1, CTDSP2, CTIF, CTSC, CUEDC1, CUL4A, CUX1, CXADR, CYB5D2, CYP1B1, CYP27B1, CYP2E1, CYP4V2, CYTH1, DALRD3, DAP,
DARS1-AS1, DBIL5P, DBNDD2, DCLRE1A, DDIT4, DDX55, DDX59, DDX59-AS1, DENND3, DENND3-AS1, DENND4B, DENND5A, DEXI, DFFB, DGAT2, DGAT2-DT, DGKH, DGKQ, DHRS12, DHRS3, DICER1-AS1, DIPK1A, DIS3L2, DLC1, DLG3,
DLST, DNAI3, DNAJC7, DNAJC9-AS1, DNM2, DPCD, DPF1, DPH7, DPYSL2, DPYSL4, DRC10, DST, DTX3, DUSP1, DYNLL1, DYRK1B, DZIP3, EARS2, EDIL3-DT, EEF1A1, EEF1D, EFNB2, EIF4E1B, EIF4H, ELFN1-AS1,
ELL2, ELMOD2, EMB, EMILIN2, EML2, EML3, ENSG00000159216, ENSG00000159247, ENSG00000163156, ENSG00000170919, ENSG00000176124, ENSG00000180071, ENSG00000186184, ENSG00000188185, ENSG00000204860, ENSG00000205794, ENSG00000214796, ENSG00000215878, ENSG00000223714, ENSG00000224647, ENSG00000225302, ENSG00000225506, ENSG00000226419, ENSG00000226944, ENSG00000227589,
ENSG00000228477, ENSG00000229539, ENSG00000229862, ENSG00000229931, ENSG00000229970, ENSG00000230955, ENSG00000231188, ENSG00000231441, ENSG00000231856, ENSG00000231920, ENSG00000232480, ENSG00000233825, ENSG00000234690, ENSG00000234789, ENSG00000235010, ENSG00000236519, ENSG00000236643, ENSG00000237126, ENSG00000237879, ENSG00000239911, ENSG00000244153, ENSG00000244239, ENSG00000244627, ENSG00000247699, ENSG00000249141,
ENSG00000249572, ENSG00000249679, ENSG00000251405, ENSG00000251670, ENSG00000252139, ENSG00000253669, ENSG00000255145, ENSG00000255568, ENSG00000256825, ENSG00000257303, ENSG00000258048, ENSG00000258311, ENSG00000258691, ENSG00000259788, ENSG00000260081, ENSG00000260274, ENSG00000260572, ENSG00000260641, ENSG00000260657, ENSG00000260778, ENSG00000263809, ENSG00000266929, ENSG00000267322, ENSG00000267475, ENSG00000267506,
ENSG00000267552, ENSG00000267737, ENSG00000272086, ENSG00000272192, ENSG00000272259, ENSG00000272502, ENSG00000272772, ENSG00000272801, ENSG00000273015, ENSG00000273084, ENSG00000273189, ENSG00000273341, ENSG00000273433, ENSG00000274798, ENSG00000275559, ENSG00000276089, ENSG00000277496, ENSG00000277599, ENSG00000279227, ENSG00000280530, ENTPD1-AS1, ENTPD6, EPC1-AS1, EPCAM, EPHB1,
EPHB6, ERC1, ERICH1, ETF1, ETS2, EWSAT1, EXT2, EXTL3, F12, F8, FADS1, FAIM, FAM66B, FAM66C, FANK1, FASTKD3, FBN2, FBXL5, FBXO15, FBXO17, FBXO3, FBXO31, FBXO6, FBXO7, FGD3,
FGD4, FGF11, FGFR4, FHIP1A, FHIP1A-DT, FIGNL1, FLJ38576, FLNA, FLT3LG, FNTA, FOXL1, FOXN3, FOXRED1, FPGS, FRG1HP, FRMD5, FRMD6, FRMD6-AS1, FUNDC2, FXR1, FZD1, G0S2, GAA, GALNT10, GALNT6,
GAS6, GATA3, GATA3-AS1, GATA6, GATA6-AS1, GBA1, GBA2, GCC2-AS1, GCHFR, GCLM, GCNT2, GEMIN8, GFRA3, GGA3, GGH, GGNBP2, GINS3, GINS4, GLI3, GLT8D2, GLUL, GMEB2, GNA13, GNAQ, GNG12-AS1,
GOPC, GPR146, GPR199P, GPR3, GPR6, GPSM3, GREP1, GRK6, GS1-24F4.2, GSAP, GSE1, GSTK1, GTPBP6, HACD3, HCFC1, HCFC2, HDAC1, HDGF, HEBP2, HECTD1, HERC6, HERPUD1, HIGD2B, HIPK3, HLA-C,
HLA-DMA, HMG20B, HMGN2, HNRNPA0, HNRNPA2B1, HNRNPF, HNRNPU, HOMEZ, HOXA10, HOXA3, HOXB3, HOXB6, HOXB9, HOXC4, HPSE, HSD11B1-AS1, HSPA12A, HSPA5, HSPA5-DT, HSPA9, HTR3A, HTR6, IBA57-DT, IDH1, IDUA,
IER2, IFNAR1, IFNLR1, IFT25, IFT88, IGF2BP2, IL5RA, IL6ST, INAVA, ING1, INPPL1, IQGAP2, IRF5, ISCA1, IST1, ITGA7, ITGB2, ITGB3BP, ITM2B, ITPK1, ITPR2, ITPR3, JADE2, JADE3, JAK2,
JOSD1, KAT2B, KAT6B, KAZALD1, KAZN, KCNB1, KCNMB4, KCTD11, KCTD9, KDM1A, KDM4B, KGD4, KHDC1, KIF18A, KIF21A, KLF13, KLHDC8B, KLHL24, KLHL32, KMT5C, KRAS, KRT8, KRTDAP, L3MBTL4, LAGE3,
LAMB1, LAMC1, LAMTOR2, LARP1B, LBX2, LDB1, LDB3, LGALS8, LGALS8-AS1, LHFPL6, LHX1, LIAS, LIFR-AS1, LIMS1, LIN7B, LINC00620, LINC00881, LINC01126, LINC01145, LINC01586, LINC01703, LINC01779, LINC02026, LINC02709, LINC02722,
LINC02870, LINC03126, LINC03146, LLGL2, LMNB1, LMNB1-DT, LNPEP, LNX2, LOC100996660, LOC101928782, LOC101928796, LOC105370103, LOC105370792, LOC107986277, LOC112268270, LOC124900217, LOC124904522, LOC124905134, LOC730668, LRFN4, LRMDA, LRRC42, LRRK2, LSM2, LTBP3,
LTBP4, LTK, LTV1, LYPD1, LZTS2, MACIR, MADD, MAGI2, MAGI2-AS3, MAK16, MAN2C1, MAP1LC3B, MAP3K4, MAP3K5, MAP3K8, MAPK9, MAPK9-DT, MARCHF7, MARF1, MATK, MAX, MBD6, MBLAC2, MBP, MCOLN3,
MCRIP2, MED12L, MED13L, MEF2C, MEF2D, MET, METAP1, METTL15, METTL21A, METTL23, MFGE8, MFSD12, MGA, MGAT4B, MHENCR, MICAL1, MICU2, MIDN, MILIP, MINAR1, MIR1915, MIR449C, MIR4634, MIR4669, MIR4710,
MIR5695, MIR615, MIR6853, MISP3, MLF2, MMAB, MNMIP1, MNT, MNX1, MPC1, MPHOSPH6, MPP2, MPP3, MRPL14, MRPL34, MRPL38, MTA3, MTARC1, MTCL1, MTF1, MTF2, MTG1, MTMR14, MTRR, MTUS1,
MTUS1-DT, MTX1, MVK, MYADM, MYO18A, MYO3A, MYOM2, N4BP2L1, NAA16, NAALAD2, NACC2, NAGLU, NAIF1, NBEAL2, NBPF19, NCOA4, NDE1, NDUFAF3, NEAT1, NEBL, NEIL2, NEK8, NENF, NFATC4, NFE2L2,
NHSL3, NIPAL4, NME3, NPAS3, NPPB, NPTX1, NR4A1, NRCAM, NREP, NRP1, NRXN2, NSG1, NT5DC2, NTN4, NTNG2, NUDT19, NUS1, NXNL2, OCLN, OGFRL1, OGG1, OLIG2, ORAI1, OSBPL9, OSGIN1,
OXSR1, P2RX4, PAM, PANK2, PARP3, PAXBP1-AS1, PCBP2, PCGF1, PCID2, PCNT, PDE1B, PDE4DIPP6, PDE7A, PDE8A, PDGFA, PDLIM7, PDXK, PDZD2, PDZD7, PELP1, PELP1-DT, PEX11A, PEX16, PGF, PGGT1B,
PHF12, PHF3, PICALM, PIGC, PIK3R1, PIKFYVE, PIPOX, PITPNC1, PITPNM2, PKN2, PLD1, PLEKHA2, PLEKHA5, PLEKHG5, PLK3, PLS1, PNCK, PNPLA3, PNRC1, POFUT3, POGLUT3, POLR3G, POMP, PPARG, PPM1D,
PPM1L, PPP1R16A, PPP1R18, PPP1R3B, PPP2CA, PPP2R5A, PPP2R5C, PPP3CB-AS1, PRC1, PRCD, PRDM10, PRDM11, PRKAG2, PRKCH, PRRT3-AS1, PSD2-AS1, PSPH, PTGER2, PTK6, PTPA, PTPN6, PTPRG, PUSL1, PWWP3A, QPCT,
QTGAL, R3HCC1, RAB37, RAD52, RAD9B, RAI1, RALA, RALGAPA2, RALGDS, RAMP2-AS1, RANBP9, RANGRF, RARA, RASEF, RASGEF1B, RBP1, RCBTB2, RCOR1, RCOR3, RECQL5, REEP5, RETREG1, RGP1, RGS3, RGS9,
RHOC, RHPN2, RILP, RILPL1, RIOK1, RIPK4, RNASEH2B, RNASET2, RNF130, RNF150, RNF207, RNF217, RNF43, RNPS1, RNU1-5P, RNU1-6P, RNU4-2, RNU6-2, RNU6ATAC, RNU6ATAC34P, RNVU1-15, RNVU1-3, RO60, ROBO2, ROM1,
RPIA, RPL23AP5, RPL26, RPL9, RPS21, RPS27L, RRAGD, RRP9, RSL24D1, RTL8B, SACK1E, SAE1, SAMD11, SAMD13, SAMD4B, SART3, SATB1, SCARNA17, SCD, SCN1B, SCRN2, SDC2, SDC4, SDCCAG8, SECISBP2,
SEMA4B, SEMA6A, SEPHS1, SERPINF1, SERTAD3, SERTAD3-AS1, SETD5, SGK1, SGK3, SGSM2, SGTB, SH2B2, SH2B3, SH3GLB1, SIAH2, SIM1, SIM2, SLC16A1, SLC16A11, SLC16A2, SLC16A3, SLC16A6, SLC18B1, SLC1A1, SLC20A1,
SLC20A2, SLC25A35, SLC25A37, SLC25A42, SLC25A45, SLC29A2, SLC31A2, SLC38A2, SLC3A2, SLC44A1, SLC4A2, SLC6A8, SLCO4A1, SLCO5A1, SLCO5A1-AS1, SMAD2, SMARCAD1, SMARCAD1-DT, SMIM13, SNCB, SNHG5, SNIP1, SNX10, SNX3, SOCS2,
SOCS4, SORBS3, SOS1, SOX18, SPAG4, SPART, SPART-AS1, SPATA13, SPPL3, SPR, SPRED2, SPRY2, SPSB4, SPTB, SPTBN1, SPTBN5, SPX, SQOR, SQSTM1, SRGAP1, SRPRA, SRSF9, SSBP2, SSR4P1, ST6GALNAC2,
ST6GALNAC6, STK10, STK25, STMN1, STON1, STOX1, STOX2, STPG2, STX11, STX16, STX16-NPEPL1, STX8, SVIL, SYAP1, SYCE2, SYNJ1, TAGLN2, TARS1, TASOR2, TBC1D12, TBC1D22A, TBCB, TBPL1, TBX18, TBXA2R,
TC2N, TCAP, TCEA2, TCEANC, TCF25, TCFL5, TCP11L2, TEDC2-AS1, TEP1, TFRC, TGFB1, TGFB2, TGFBR3, TGFBR3L, TGIF1, TGM2, THAP3, THBS3, THEM4, THUMPD3-AS1, TIGD3, TIMM21, TLCD1, TLE3, TLE5,
TLE6, TLN1, TM7SF3, TM9SF1, TMEM105, TMEM123, TMEM123-DT, TMEM130, TMEM147, TMEM147-AS1, TMEM185B, TMEM187, TMEM259, TMEM263, TMEM263-DT, TMEM35B, TMEM37, TMEM42, TMEM63B, TMEM91, TMLHE, TNFAIP3, TNK2, TNRC18, TOB2,
TOM1L2, TOP3B, TP53TG5, TPM1, TPRN, TPT1, TRDMT1, TRIB1, TRIM14, TRIM24, TRIM33, TRIM47, TRIM7, TRIOBP, TRIP6, TRMT1, TRMT9B, TRNT1, TSC22D4, TSPAN12, TSPAN4, TSPAN5, TSPAN9, TSR1, TTC17,
TTC38, TTI2, TUBB4A, TUBGCP3, TUNAR, TUT7, TWF2, TXNL4A, UAP1, UBALD1, UBE2G2, UBE3C, UBFD1, UBTF, UCHL5, ULK3, UNC13D, UQCC5, USF2, USP2, USP2-AS1, USP32, USP9X, UTRN, VAMP2,
VARS1, VARS2, VGLL4, VPS13A, VPS26C, VPS29, VPS37A, VPS72, VTI1A, VWA5B2, WASF2, WDHD1, WDR86, WDR86-AS1, WDR93, WIPI2, WNT11, WRAP73, XPOT, YARS1, YKT6, YTHDF2, YWHAE, YWHAQ, ZBED11,
ZBED4, ZBTB1, ZBTB26, ZBTB38, ZBTB7C, ZC2HC1A, ZC3H4, ZDHHC14, ZDHHC4, ZDHHC6, ZMYM2, ZNF10, ZNF140, ZNF143, ZNF143-AS1, ZNF286B, ZNF436, ZNF436-AS1, ZNF449, ZNF467, ZNF491, ZNF501, ZNF503, ZNF503-AS2, ZNF517,
ZNF593, ZNF607, ZNF620, ZNF639, ZNF641, ZNF703, ZNF706, ZNF740, ZNF75D, ZNF770, ZNF782, ZNF787, ZNF862, ZZEF1

Factor: ZNF423 (zinc finger protein 423)
